heterotypic cell-cell adhesion
Sus scrofa, Gene Ontology annotations

The attachment of a cell to a cell of a different type via adhesion molecules.

Identifier: GO:0034113
Parent terms: is a cell-cell adhesion
Child terms with annotated genes: bundle of His cell-Purkinje myocyte adhesion involved in cell communication (5)
Aspect: biological process
Evidence codes: IBA biological aspect of ancestor; IEA electronic annotation; ISS sequence or structural similarity

Genes annotated directly (5):
- LOC100517427: involved in, IBA
- CD2 (CD2 molecule): involved in, IBA; IEA
- CD58 (CD58 molecule): involved in, IBA
- CD48 (CD48 molecule): involved in, IBA
- RNASE10 (ribonuclease A family member 10 (inactive)): involved in, ISS

Genes annotated directly: involved in, IEA (12):
- GLDN (gliomedin)
- ICAM4 (intercellular adhesion molecule 4)
- ITGA2B (integrin subunit alpha 2b)
- ITGA5 (integrin subunit alpha 5)
- ITGA7 (integrin subunit alpha 7)
- ITGAD (integrin subunit alpha D)
- ITGAV (integrin subunit alpha V)
- ITGB1 (integrin subunit beta 1)
- ITGB2 (integrin subunit beta 2)
- ITGB3 (integrin subunit beta 3)
- JAM3 (junctional adhesion molecule 3)
- VCAM1 (vascular cell adhesion molecule 1)

Further genes annotated to more specific terms (5):
CTNNA3 DSC2 DSP JUP PKP2
